anterior lateral plate mesoderm
Danio rerio, ZFIN single-gene phenotypes, by affected structure or process

Identifier: ZFA:0005041
Synonyms: ALPM
Parent terms: is a anatomical entity; is a portion of tissue; part of lateral plate mesoderm
Aspect: zebrafish anatomy

Genes whose perturbation gives this phenotype (28):
- acvr1l (activin A receptor, type 1 like): (decreased width) acvr1l<sk42/sk42> ZDB-PUB-090302-8; (decreased distribution) WT + MO3-acvr1l ZDB-PUB-181127-30
- ajuba (ajuba LIM protein): (increased distribution) WT + MO1-ajuba ZDB-PUB-120718-2
- atf3 (activating transcription factor 3): (posterior side increased distribution) atf3<zf3482/zf3482> ZDB-PUB-200606-7; (increased distribution) atf3<zf3482/zf3482> ZDB-PUB-200606-7; (increased amount) atf3<zf3482/zf3482> ZDB-PUB-200606-7; 1 more
- dre-mir-462 (microRNA 462): (increased distribution) WT + MO1-dre-mir-462 ZDB-PUB-181127-30
- dre-mir-731 (microRNA 731): (increased distribution) WT + MO1-dre-mir-731 ZDB-PUB-181127-30
- etv5a (ETS variant transcription factor 5a): (increased amount) AB + MO2-etv5a ZDB-PUB-100330-39; (increased distribution) AB + MO2-etv5a ZDB-PUB-100330-39
- fgf8a (fibroblast growth factor 8a): (decreased amount) AB + MO3-fgf8a ZDB-PUB-100330-39; (increased amount) AB + MO3-fgf8a ZDB-PUB-100330-39; (increased distribution) AB + MO3-fgf8a ZDB-PUB-100330-39
- gata5 (GATA binding protein 5): (decreased amount) WT + MO1-gata5 ZDB-PUB-170313-2; (myocardial precursor decreased amount) WT + MO1-gata5 ZDB-PUB-170313-2
- gdf3 (growth differentiation factor 3): (absent) gdf3<fb20a/fb20a> ZDB-PUB-180802-10
- gpr161b (G protein-coupled receptor 161b): (morphology) WT + MO1-gpr161b ZDB-PUB-080902-26
- hey2 (hes related family bHLH transcription factor with YRPW motif 2): (increased distribution) hey2<hsc25/hsc25> ZDB-PUB-181026-14; (increased amount) hey2<hsc25/hsc25> ZDB-PUB-181026-14
- isl2b (ISL LIM homeobox 2b): (decreased amount) isl2b<uhm1/uhm1> ZDB-PUB-170121-4
- itpr1b (inositol 1,4,5-trisphosphate receptor, type 1b): (decreased amount) AB/TL + MO1-itpr1b ZDB-PUB-200830-4
- jam3b (junctional adhesion molecule 3b): (decreased amount) jam3b<sa37/sa37> ZDB-PUB-191220-3
- klf8 (KLF transcription factor 8): (absent) AB + MO2-klf8 ZDB-PUB-170720-15; (absent) AB + MO1-klf8 ZDB-PUB-170720-15
- nkx2-5 (NK2 homeobox 5): (decreased amount) WT + MO3-nkx2.5 ZDB-PUB-200606-7
- npas4l (neuronal PAS domain protein 4 like): (morphology) npas4l<s5/s5> ZDB-PUB-070813-11; (morphology) npas4l<sk4/sk4> ZDB-PUB-070813-11
- osr1 (odd-skipped related transcription factor 1): (morphology) AB/TU + MO2-osr1 ZDB-PUB-080915-23
- pbx4 (pre-B-cell leukemia transcription factor 4): (decreased amount) pbx4<b557/b557> (AB) ZDB-PUB-160116-5; (cardiac muscle cell decreased amount) pbx4<b557/b557> (AB) ZDB-PUB-160116-5
- pdgfra (platelet-derived growth factor receptor, alpha polypeptide): (separated from anterior lateral plate mesoderm) pdgfra<sk16/sk16> ZDB-PUB-170119-4; (spatial pattern) pdgfra<sk16/sk16> ZDB-PUB-170119-4; (far from anterior lateral plate mesoderm) pdgfra<sk16/sk16> ZDB-PUB-170119-4; 1 more
- plcb2 (phospholipase C, beta 2): (decreased amount) AB/TL + MO1-plcb2 ZDB-PUB-200830-4
- rangrf (RAN guanine nucleotide release factor): (decreased amount) AB + MO1-rangrf ZDB-PUB-160224-5; (decreased distribution) rangrf<hzu102/hzu102> (AB) ZDB-PUB-201009-12; (decreased amount) AB + MO2-rangrf ZDB-PUB-160224-5; 1 more
- smarcc1a (SWI/SNF related BAF chromatin remodeling complex subunit C1a): (spatial pattern) smarcc1a<sk29/sk29> ZDB-PUB-230422-49
- tbx1 (T-box transcription factor 1): (decreased distribution) tbx1<tu285/tu285> ZDB-PUB-180802-10; (absent) tbx1<tu285/tu285> ZDB-PUB-180802-10; (decreased amount) tbx1<tu285/tu285> ZDB-PUB-180802-10
- tbx16 (T-box transcription factor 16): (decreased amount) tbx16<b104/b104> ZDB-PUB-100929-5
- tbx20 (T-box transcription factor 20): (heart primordium decreased amount) tbx20<la1110/la1110> ZDB-PUB-161215-24
- ube2ib (ubiquitin-conjugating enzyme E2Ib): (decreased amount) ube2ib<rj828/rj828> ZDB-PUB-170313-2; (increased distribution) ube2ib<rj828/rj828> ZDB-PUB-170313-2
- zbtb4 (zinc finger and BTB domain containing 4): (decreased amount) WT + MO1-zbtb4 ZDB-PUB-121010-25
